Gene list: coleoptile
Species: Homo sapiens
Database: Harmonizome dataset TISSUES Text-mining Tissue Protein Expression Evidence Scores
Description: The first leaf of a monocotyledon forming a protective sheath about the plumule. (BRENDA Tissue and Enzyme Source Ontology, BTO_0000268)
Set type: tissue
Association: protein-tissue associations from automated text-mining of biomedical literature
Measurement: association by text-mining

Genes (119):
- ENTPD4 (ectonucleoside triphosphate diphosphohydrolase 4)
- UBAC1 (UBA domain containing 1)
- DNAH8 (dynein axonemal heavy chain 8)
- UXS1 (UDP-glucuronate decarboxylase 1)
- MEOX2 (mesenchyme homeobox 2)
- MGAM (maltase-glucoamylase)
- NGLY1 (N-glycanase 1)
- CALM3 (calmodulin 3)
- CALM2 (calmodulin 2)
- CALM1 (calmodulin 1)
- KDELR1 (KDEL endoplasmic reticulum protein retention receptor 1)
- UGP2 (UDP-glucose pyrophosphorylase 2)
- ATP12A (ATPase H+/K+ transporting non-gastric alpha2 subunit)
- ATP4A (ATPase H+/K+ transporting subunit alpha)
- SARM1 (sterile alpha and TIR motif containing 1)
- SLC25A3 (solute carrier family 25 member 3)
- CCT5 (chaperonin containing TCP1 subunit 5)
- NADK (NAD kinase)
- TPST1 (tyrosylprotein sulfotransferase 1)
- DGKQ (diacylglycerol kinase theta)
- GBA1 (glucosylceramidase beta 1)
- PTPRM (protein tyrosine phosphatase receptor type M)
- RIPK4 (receptor interacting serine/threonine kinase 4)
- SKAP2 (src kinase associated phosphoprotein 2)
- AGPS (alkylglycerone phosphate synthase)
- SCP2 (sterol carrier protein 2)
- PAPSS1 (3'-phosphoadenosine 5'-phosphosulfate synthase 1)
- SH3GL1 (SH3 domain containing GRB2 like 1, endophilin A2)
- PRODH (proline dehydrogenase 1)
- ALDH18A1 (aldehyde dehydrogenase 18 family member A1)
- ATP11A (ATPase phospholipid transporting 11A)
- YJU2B (YJU2 splicing factor homolog B)
- CDIPT (CDP-diacylglycerol--inositol 3-phosphatidyltransferase)
- DHPS (deoxyhypusine synthase)
- AARS1 (alanyl-tRNA synthetase 1)
- MAD2L2 (mitotic arrest deficient 2 like 2)
- RAB10 (RAB10, member RAS oncogene family)
- TBP (TATA-box binding protein)
- DGKA (diacylglycerol kinase alpha)
- TUBA1A (tubulin alpha 1a)
- MDH1 (malate dehydrogenase 1)
- TMPRSS11D (transmembrane serine protease 11D)
- PPM1D (protein phosphatase, Mg2+/Mn2+ dependent 1D)
- ZNF501 (zinc finger protein 501)
- ZNF763 (zinc finger protein 763)
- ZNF629 (zinc finger protein 629)
- ZNF569 (zinc finger protein 569)
- DECR1 (2,4-dienoyl-CoA reductase 1)
- TUBB (tubulin beta class I)
- NOTO (notochord homeobox)
- ZNF44 (zinc finger protein 44)
- SNORA29 (small nucleolar RNA, H/ACA box 29)
- GNB1 (G protein subunit beta 1)
- ZNF436 (zinc finger protein 436)
- BCL6B (BCL6B transcription repressor)
- TUB (TUB bipartite transcription factor)
- MSRA (methionine sulfoxide reductase A)
- SERPINA4 (serpin family A member 4)
- UGDH (UDP-glucose 6-dehydrogenase)
- PADI4 (peptidyl arginine deiminase 4)
- PRP4K (pre-mRNA processing factor kinase PRP4K)
- SAA1 (serum amyloid A1)
- TLK1 (tousled like kinase 1)
- GUSB (glucuronidase beta)
- TYRO3 (TYRO3 protein tyrosine kinase)
- STK4 (serine/threonine kinase 4)
- ME1 (malic enzyme 1)
- AGL (amylo-alpha-1,6-glucosidase and 4-alpha-glucanotransferase)
- GET4 (guided entry of tail-anchored proteins factor 4)
- MAP4K5 (mitogen-activated protein kinase kinase kinase kinase 5)
- BTNL2 (butyrophilin like 2)
- PRKD3 (protein kinase D3)
- PPA1 (inorganic pyrophosphatase 1)
- PLK4 (polo like kinase 4)
- ERG (ETS transcription factor ERG)
- OPRK1 (opioid receptor kappa 1)
- SLK (STE20 like kinase)
- PLAUR (plasminogen activator, urokinase receptor)
- NME3 (NME/NM23 nucleoside diphosphate kinase 3)
- NME4 (NME/NM23 nucleoside diphosphate kinase 4)
- HPGDS (hematopoietic prostaglandin D synthase)
- ACHE (acetylcholinesterase (Yt blood group))
- CAT (catalase)
- ANXA6 (annexin A6)
- MDH2 (malate dehydrogenase 2)
- GSTM1 (glutathione S-transferase mu 1)
- AKT3 (AKT serine/threonine kinase 3)
- SPARC (secreted protein acidic and cysteine rich)
- CALR (calreticulin)
- COL18A1 (collagen type XVIII alpha 1 chain)
- CRY2 (cryptochrome circadian regulator 2)
- SULT1E1 (sulfotransferase family 1E member 1)
- DNMT3B (DNA methyltransferase 3 beta)
- PAOX (polyamine oxidase)
- MARK2 (microtubule affinity regulating kinase 2)
- AOX1 (aldehyde oxidase 1)
- TOP1 (DNA topoisomerase I)
- PFKM (phosphofructokinase, muscle)
- PPP1R14A (protein phosphatase 1 regulatory inhibitor subunit 14A)
- FOXG1 (forkhead box G1)
- PER3 (period circadian regulator 3)
- KLHL27 (kelch like family member 27)
- TMEM11 (transmembrane protein 11)
- DYRK1A (dual specificity tyrosine phosphorylation regulated kinase 1A)
- HK1 (hexokinase 1)
- CRY1 (cryptochrome circadian regulator 1)
- HNMT (histamine N-methyltransferase)
- DCK (deoxycytidine kinase)
- ZKSCAN7 (zinc finger with KRAB and SCAN domains 7)
- LIG3 (DNA ligase 3)
- GLB1 (galactosidase beta 1)
- TPI1 (triosephosphate isomerase 1)
- APRT (adenine phosphoribosyltransferase)
- TGM1 (transglutaminase 1)
- ADK (adenosine kinase)
- KMT2A (lysine methyltransferase 2A)
- ODC1 (ornithine decarboxylase 1)
- ENO1 (enolase 1)
- AMD1 (adenosylmethionine decarboxylase 1)
